chondrocyte development (GO:0002063)
Danio rerio, FishEnrichr library GO Biological Process GeneRIF Predicted zscore

Set type: genes predicted for the term from their co-expression with genes already linked to it

Genes (83):
- ackr3b (atypical chemokine receptor 3b)
- ajuba (ajuba LIM protein)
- akap12b (A-kinase anchoring protein 12b)
- alcamb (activated leukocyte cell adhesion molecule b)
- amotl2a (angiomotin like 2a)
- arf1 (ARF GTPase 1)
- bmp2b (bone morphogenetic protein 2b)
- boc (BOC cell adhesion associated, oncogene regulated)
- cad (carbamoyl-phosphate synthetase 2, aspartate transcarbamylase, and dihydroorotase)
- cd2ap (CD2 associated protein)
- cdon (cell adhesion associated, oncogene regulated)
- cdx4 (caudal type homeobox 4)
- cemip2 (cell migration inducing hyaluronidase 2)
- cers2b (ceramide synthase 2b)
- col18a1a (collagen type XVIII alpha 1 chain a)
- creb3l2 (cAMP responsive element binding protein 3 like 2)
- ctnna1 (catenin alpha 1)
- cyp26a1 (cytochrome P450 family 26 subfamily A member 1)
- dld (deltaD)
- dlx3b (distal-less homeobox 3b)
- dusp6 (dual specificity phosphatase 6)
- dvl2 (dishevelled segment polarity protein 2)
- efnb2b (ephrin B2b)
- elavl1a (ELAV like RNA binding protein 1a)
- ephb4b (eph receptor B4b)
- etv4 (ETS variant transcription factor 4)
- fbl (fibrillarin rRNA 2'-O-methyltransferase)
- fbn3 (fibrillin 3)
- fgf3 (fibroblast growth factor 3)
- fgfr1a (fibroblast growth factor receptor 1a)
- foxa3 (forkhead box A3)
- frem1b (Fras1 related extracellular matrix 1b)
- fzd2 (frizzled class receptor 2)
- fzd7a (frizzled class receptor 7a)
- gata6 (GATA binding protein 6)
- gli2a (GLI family zinc finger 2a)
- gli2b (GLI family zinc finger 2b)
- gpc4 (glypican 4)
- gsc (goosecoid)
- gspt1l (G1 to S phase transition 1, like)
- hes3 (hes family bHLH transcription factor 3)
- id1 (inhibitor of DNA binding 1, HLH protein)
- igf2bp1 (insulin like growth factor 2 mRNA binding protein 1)
- inppl1a (inositol polyphosphate phosphatase like 1a)
- ism1 (isthmin 1)
- jupa (junction plakoglobin a)
- krt8 (keratin 8)
- lama1 (laminin subunit alpha 1)
- lamb1a (laminin subunit beta 1a)
- lft1 (lefty1)
- meox1 (mesenchyme homeobox 1)
- myf5 (myogenic factor 5)
- net1 (neuroepithelial cell transforming 1)
- nog1 (noggin 1)
- notch3 (notch receptor 3)
- nucleolin (nucleolin multifunctional protein)
- panx1a (pannexin 1a)
- pard6gb (par-6 family cell polarity regulator gamma b)
- pcna (proliferating cell nuclear antigen)
- pes1 (pescadillo ribosomal biogenesis factor 1)
- plod1a (procollagen-lysine, 2-oxoglutarate 5-dioxygenase 1a)
- prpf8 (pre-mRNA processing factor 8)
- ror2 (receptor tyrosine kinase-like orphan receptor 2)
- sae1 (SUMO1 activating enzyme subunit 1)
- sdc2 (syndecan 2)
- sec31a (SEC31 homolog A, COPII coat complex component)
- selenon (selenoprotein N)
- serpinh1b (serpin peptidase inhibitor, clade H (heat shock protein 47), member 1b)
- sfrp1a (secreted frizzled-related protein 1a)
- slc16a1b (solute carrier family 16 member 1b)
- smarca4a (SWI/SNF related BAF chromatin remodeling complex subunit ATPase 4a)
- smo (smoothened, frizzled class receptor)
- snai1a (snail family zinc finger 1a)
- sulf1 (sulfatase 1)
- tbxta (T-box transcription factor Ta)
- tp63 (tumor protein p63)
- vangl2 (VANGL planar cell polarity protein 2)
- vclb (vinculin b)
- wee1 (WEE1 G2 checkpoint kinase)
- wls (Wnt ligand secretion mediator)
- wnt5b (wingless-type MMTV integration site family, member 5b)
- yap1 (Yes1 associated transcriptional regulator)
- ybx1 (Y box binding protein 1)
